Gene set: PMC4382932-13071 2015 715 MOESM2 ESM.xlsx-S3 Down-Regulated genes-Unnamed 1
Species: Homo sapiens
Database: Enrichr library Rummagene signatures
Study: PMC4382932
Set type: gene sets mined from supplementary tables of open-access papers
Resource: https://rummagene.com/

Labelled down (36):
RPS6KA5 WRAP73 MET FMO2 ATP5PO MX2 CLMN IFI27L1 TNFSF10 RBM19 DRAM1 IFI27 IFIT1 STAT1 PYHIN1 IFIH1 VPS29 SLC2A2 DPP4 MX1 RSAD2 PCMTD1 IFIT1B RIGI CYP4A11
CYP4A22 IFI27L2 CMPK2 CYP2J2 MNDA HERC6 GHR CYP7A1 LRIG2 IFI44 RTP3
